# Glucaric Acid

Organism: Homo sapiens
Source: Harmonizome dataset CTD Gene-Chemical Interactions
Set type: chemical
Association: gene-chemical associations by manual literature curation
Measurement: association by literature curation

A hexaric acid derived by oxidation of sugar such as glucose with nitric acid. (Chemical Entities of Biological Interest Ontology, CHEBI_17301)

Genes (16):
- AGO2 (argonaute RISC catalytic component 2)
- APAF1 (apoptotic peptidase activating factor 1)
- BAX (BCL2 associated X, apoptosis regulator)
- BCL2 (BCL2 apoptosis regulator)
- BMI1 (BMI1 proto-oncogene, polycomb ring finger)
- CASP3 (caspase 3)
- CASP9 (caspase 9)
- CDKN1A (cyclin dependent kinase inhibitor 1A)
- CDKN2A (cyclin dependent kinase inhibitor 2A)
- DICER1 (dicer 1, ribonuclease III)
- DNMT1 (DNA methyltransferase 1)
- HDAC1 (histone deacetylase 1)
- HRAS (HRas proto-oncogene, GTPase)
- JUN (Jun proto-oncogene, AP-1 transcription factor subunit)
- MYC (MYC proto-oncogene, bHLH transcription factor)
- NFKB1 (nuclear factor kappa B subunit 1)

Link: http://ctdbase.org/detail.go?type=chem&acc=D005937
